Chromosome 17 deletion
Homo sapiens, Enrichr library Rare Diseases GeneRIF ARCHS4 Predictions

Set type: genes associated with a disease
Resource: https://www.ncbi.nlm.nih.gov/gene/about-generif

Genes (200):
ABL1, AC009336.19, ADGRA2, AL589743.1, ALYREF, ANKRD52, ANTXR1, ARHGAP11A, ARHGEF17, ASPM, AURKB, BCAR1, BIRC5, BRIP1, BUB1B, CAD, CALU, CARM1, CCN1, CCNA2, CCNF, CD248, CDC20, CDCA3, CDCA8,
CDH11, CDH24, CDK2, CENPF, CKAP2L, CKAP5, COL16A1, COL1A1, COL5A1, COL5A2, COL6A1, COL6A2, COL6A3, DDR2, DDX11, DHX37, DVL3, ECT2, EEF2, EFEMP2, EHD2, EIF3B, EIF4G1, EMC1, EMILIN1,
EPB41L2, EPHB4, ESPL1, EVC, FANCI, FBLN1, FGFR1, FKBP9, FOXM1, FSCN1, FSTL1, FUS, GALNT2, GANAB, GCN1, GEN1, GJC1, GTSE1, H2AX, HAND2, HCFC1, HDLBP, HEG1, HJURP, HNRNPA0,
HNRNPL, HNRNPU, HNRNPUL1, HUWE1, ILF3, INCENP, INTS3, IPO5, IQGAP3, JRK, KANK2, KHSRP, KIF11, KIF14, KIF15, KIF20A, KIF23, KIF26A, KIF2C, KIF4A, KIFC1, KIRREL1, LAMA4, LAMB1, LAMB2,
LAMC1, LARP1, LMNB2, LOXL1, LOXL2, MARVELD1, MCM2, MEOX2, MKI67, MMP2, MRC2, MRGPRF, MXRA8, MYBBP1A, MYO1C, NBAS, NCAPD2, NCAPG, NCAPG2, NFATC4, NID1, NID2, NPLOC4, NSD2, NT5DC2,
NUP205, NUSAP1, P3H1, P3H3, PARVA, PCOLCE, PDGFRB, PFAS, PHOX2A, PIEZO2, PIP5K1A, PLCG1, PLK1, PLOD1, PLOD3, POGLUT3, POLE, POLR1A, PPRC1, PRC1, PRKDC, PRPF8, PRRC2A, PTBP1, PTK7,
PTPN14, PXDN, PYCR1, RACGAP1, RAI1, RAVER1, RGS5, RPTOR, SACS, SCARF2, SEC61A1, SENP3, SERPINH1, SF3B3, SH3PXD2A, SHC1, SHMT2, SLC12A4, SLC4A2, SLIT3, SMC4, SMPD4, SND1, SNRNP200, SPAG5,
SSC5D, STC2, SYDE1, SYMPK, TCF21, TCF3, TEAD1, THOP1, TICRR, TLX2, TMPO, TNPO2, TPX2, TRAM2, TRIM28, TRIO, TRIP6, TROAP, TRRAP, TWIST1, URB1, VASN, WDR62, XPO1, ZC3H7B
